FnrA-1 iModulon
Pseudomonas putida KT2440, iModulonDB, dataset precise321

Regulator: FnrA
Function: Redox state homeostasis
Category: Energy generation
Overlap with the known regulon: precision 19%, recall 27%
Method: independent component analysis of an RNA expression compendium
Expression variance explained: 0.71%

Member genes:
- fdoH (PP_0490): formate dehydrogenase-O, beta subunit [Energy production and conversion]
- arcC (PP_0999): carbamate kinase [Amino acid transport and metabolism]
- arcB (PP_1000): ornithine carbamoyltransferase, catabolic [Amino acid transport and metabolism]
- arcA (PP_1001): arginine deiminase [Amino acid transport and metabolism]
- petC (PP_1319): Ubiquinol--cytochrome c reductase, cytochrome c1 [Inorganic ion transport and metabolism]
- PP_3235: conserved protein of unknown function [Function unknown]
- ccoO-I (PP_4251): cytochrome c oxidase subunit, cbb3-type [Energy production and conversion]
- ccoQ-I (PP_4252): cytochrome c oxidase subunit, cbb3-type [Post-translational modification, protein turnover, and chaperones]
- ccoP-I (PP_4253): cytochrome c oxidase subunit, cbb3-type [Energy production and conversion]
- ccmH (PP_5748): cytochrome c heme lyase subunit [Inorganic ion transport and metabolism]
- ccmG (PP_4321): holocytochrome c synthetase subunit [Energy production and conversion]
- yhhJ (PP_5208): putative translation related protein [Defense mechanisms]
- PP_5734: conserved hypothetical protein
- PP_5735: conserved hypothetical protein [Inorganic ion transport and metabolism]
- PP_5389: conserved hypothetical protein [Post-translational modification, protein turnover, and chaperones]
- PP_5390: conserved hypothetical protein [Function unknown]
